Salsalate
Homo sapiens, DSigDB

Evidence: PubChem bioassay activity

Targets (1):
- ESR1 (estrogen receptor 1): Potency 26.6032 uM
